hsa-miR-335-5p
Homo sapiens, Harmonizome dataset MiRTarBase microRNA Targets

Link: http://mirtarbase.mbc.nctu.edu.tw/php/detail.php?mirtid=MIRT006447
Set type: microRNA
Association: target gene-microRNA associations from low-throughput or high-throughput microRNA targeting studies
Measurement: association by data aggregation

Genes (2164):
ABAT, ABCA12, ABCA3, ABCA4, ABCA5, ABCA7, ABCA8, ABCB9, ABCC11, ABCC3, ABCC8, ABCG8, ABHD12B, ABHD2, ABHD4, ABLIM1, ABTB1, ABTB2, ACACA, ACBD3, ACE, ACKR3, ACOT4, ACOT6, ACOT8,
ACR, ACSF2, ACSL1, ACSL3, ACSL5, ACSM1, ACSS2, ACSS3, ACTL7A, ACTRT2, ACVR1, ACVR2B, ADAM2, ADAM21, ADAM32, ADAM8, ADAMTS12, ADAMTS16, ADCK1, ADCY6, ADCY7, ADGB, ADGRB3, ADGRE1, ADGRE3,
ADGRF5, ADGRG4, ADH6, ADH7, ADIG, ADORA2A-AS1, ADSS1, AFDN, AFF4, AGBL2, AGFG2, AGO4, AGPAT3, AGPAT4, AGR2, AGR3, AGRP, AGXT2, AHNAK, AK7, AKAP13, AKR1E2, ALDH2, ALDH8A1, ALDOC,
ALG12, AMDHD1, AMELY, AMHR2, AMPD3, AMT, AMY1B, AMY1C, ANG, ANGPT4, ANK2, ANKH, ANKIB1, ANKRD11, ANKRD18CP, ANKRD20A11P, ANKRD22, ANKRD29, ANKRD30A, ANKRD44, ANKRD53, ANKS4B, ANKZF1, ANO1, ANO3,
ANTXR2, ANXA1, ANXA11, AP3D1, APAF1, APBB1, APBB2, APCDD1L, APLP1, APOBEC4, APOC1, APOH, APOL2, AQP10, AQP5, AREG, ARHGAP12, ARHGAP21, ARHGAP36, ARHGAP45, ARHGAP5, ARHGEF1, ARHGEF2, ARHGEF28, ARHGEF3,
ARHGEF37, ARHGEF4, ARID3B, ARID4A, ARL5B, ARMC12, ARMC2, ARMH4, ARPC5L, ARRB1, ARRDC3, ARSA, ARSF, ARSI, ART3, ARX, ASAH1, ASAP3, ASB1, ASB11, ASB2, ASB3, ASB4, ASCL2, ASGR1,
ASIC4, ASIP, ASPG, ASPN, ASTN1, ATE1, ATF2, ATF6, ATG16L2, ATL1, ATOH1, ATOSA, ATOSB, ATP10A, ATP10B, ATP10D, ATP1B2, ATP2B4, ATP6AP1L, ATP6V0A1, ATP6V0D2, ATP7A, ATP8A1, ATP8B2, ATP9A,
ATXN1, AVP, AVPR1B, AXIN1, B3GNT3, B3GNT4, B3GNT5, B3GNT8, B4GALT5, B4GALT6, BAAT, BACH2, BARX2, BATF2, BAZ2B, BBS9, BBX, BCHE, BCL2A1, BCL6, BCL7A, BEX2, BEX5, BFSP2, BHLHE22,
BHLHE40, BHLHE41, BICRAL, BIK, BIN1, BIRC5, BKGD, BLTP1, BMAL1, BMP1, BMP2, BNC1, BORCS5, BPIFA1, BPTF, BPY2, BPY2B, BPY2C, BRAT1, BRCA1, BSN, BTBD17, BTBD2, BTBD9, BTLA,
BTN2A1, BTN2A3P, BTN3A1, BTN3A3, C10orf71, C11orf52, C11orf65, C12orf56, C12orf60, C15orf32, C16orf46, C16orf54, C17orf100, C17orf78, C19orf18, C19orf73, C1ORF134, C1QA, C1QTNF1, C1S, C2, C20orf141, C20orf173, C20orf96, C2CD3,
C2orf81, C3orf36, C3orf49, C4orf17, C5AR1, C6orf132, C6orf141, C6orf58, C7orf33, C8A, C8G, CA12, CA14, CA3, CA5A, CA5B, CABP1, CABP5, CACNA1B, CACNA2D4, CACNB3, CACNG1, CACNG4, CACNG8, CADPS2,
CALB2, CALHM3, CALHM5, CALML5, CALML6, CAPN11, CAPN13, CAPS2, CARNS1, CASKIN2, CASP14, CASQ1, CASTOR3P, CATSPERB, CBLN4, CBX4, CC2D2B, CCDC110, CCDC112, CCDC120, CCDC141, CCDC146, CCDC180, CCDC186, CCDC191,
CCDC196, CCDC30, CCDC38, CCDC42, CCDC69, CCDC88C, CCER1, CCL14, CCL15, CCL19, CCL20, CCL24, CCL25, CCL26, CCNA1, CCND2, CCNG2, CCNP, CCPG1, CCR2, CCR4, CCR7, CCR9, CCSAP, CCSER2,
CD101, CD14, CD160, CD177, CD1D, CD22, CD226, CD24P4, CD27, CD276, CD300C, CD33, CD36, CD37, CD38, CD46, CD5L, CD69, CD79A, CD8A, CD9, CD96, CD99L2, CDA, CDC42BPA,
CDC42EP4, CDCP1, CDH11, CDH19, CDH20, CDH3, CDH5, CDHR2, CDHR5, CDK17, CDK18, CDK19, CDK20, CDKN1A, CDKN1C, CDON, CDR1, CDRT15L2, CDRT4, CDS1, CDX2, CDX4, CEACAM21, CEACAM3, CEACAM5,
CEACAM8, CEL, CELA3B, CELF4, CELSR3, CEND1, CEP85L, CERCAM, CFAP47, CFAP58, CFAP65, CFAP70, CFB, CFHR2, CFI, CFP, CFTR, CGA, CGNL1, CHAC1, CHAT, CHCT1, CHD6, CHI3L2, CHL1,
CHRDL2, CHRFAM7A, CHRM2, CHRM3, CHRNA7, CHRNB4, CHST6, CHST8, CHST9, CIITA, CIMAP1B, CIMAP1C, CIMAP3, CIMIP1, CITED2, CLBA1, CLCA4, CLCN2, CLCN3, CLCN6, CLDN1, CLDN14, CLDN4, CLDN7, CLEC11A,
CLEC14A, CLEC3B, CLIC2, CLIC3, CLIC4, CLIP2, CLIP3, CLMN, CMTM1, CMTM3, CMTR1, CNDP1, CNFN, CNGB1, CNIH2, CNIH3, CNMD, CNTNAP3, CNTNAP3B, COG3, COL10A1, COL11A1, COL15A1, COL21A1, COL3A1,
COL4A5, COL6A1, COL6A5, COL6A6, COL8A2, COL9A2, COL9A3, COLEC10, COLGALT2, COLQ, COPA, COPG1, CORO2B, CORO7, COXFA4L2, CPAMD8, CPE, CPEB2, CPEB4, CPNE4, CPNE5, CPNE6, CPO, CPT1B, CRABP1,
CRB2, CRB3, CREBRF, CRHR2, CRIP2, CRISPLD2, CRNN, CRTAM, CRYBA1, CRYBA2, CRYBG2, CRYGC, CRYGN, CRYGS, CSF1, CSGALNACT1, CSN3, CST1, CST2, CST3, CST4, CST6, CST9L, CT55, CTDP1,
CTDSP2, CTH, CTHRC1, CTNNBIP1, CTNND1, CTRB1, CTRB2, CTSD, CTSF, CTSW, CTXN1, CUEDC1, CUL7, CUL9, CXCL16, CXCL2, CXCL3, CXCL8, CXCL9, CXCR1, CXCR2, CXorf58, CYB561, CYGB, CYP19A1,
CYP21A1P, CYP21A2, CYP26A1, CYP27C1, CYP2E1, CYP2F1, CYP39A1, CYP3A5, CYP4F22, CYP51A1, CYP7A1, CYP7B1, CYRIA, CYSLTR1, CYTH1, CYTH3, CYTIP, CYTL1, CYYR1, DAAM1, DAB2, DACH1, DACT1, DAGLA, DAP,
DAPK2, DAZL, DBH, DCAF4L2, DCAF5, DCAKD, DCHS2, DCP2, DCST2, DCSTAMP, DDIT3, DDN, DDR1, DEFA4, DEFB104A, DEFB104B, DEFB106A, DEFB106B, DEFB118, DEFB123, DEFB126, DEFB132, DEFB4A, DEFB4B, DENND3,
DENND6B, DEPDC5, DEPP1, DHCR24, DHCR7, DHH, DHRS3, DHX32, DIO1, DIP2A, DIP2C, DIRAS1, DISP1, DKK2, DKK4, DLG2, DLG3, DLL1, DLX5, DMBX1, DMGDH, DMPK, DMRT3, DMXL1, DNAAF19,
DNAAF2, DNAAF3, DNAAF8, DNAAF9, DNAH3, DNAJB14, DNAJB9, DNAJC13, DNAJC3, DNAJC5G, DNAL4, DNALI1, DNASE1L3, DNASE2B, DNMBP, DNMT3B, DOCK11, DOCK6, DOCK9, DOK6, DOP1B, DORIP1, DPY19L2, DPYSL5, DRD5,
DRICH1, DSC2, DST, DTX1, DUOXA1, DUSP16, DUSP22, DUSP5, DUSP6, DYDC1, DYNC1I1, DYNLRB2, DYRK1A, DYRK1B, E2F5, EBF1, ECE1, EDDM3B, EDEM1, EDEM2, EDEM3, EEA1, EEIG1, EFCAB13, EFCAB5,
EFNA1, EFNA2, EFNA5, EGFLAM, EGFR, EGLN1, EGR3, EHBP1L1, EHF, EIF2AK3, EIF4ENIF1, ELAPOR2, ELOVL6, EMCN, EMILIN3, EMP1, EMX2, ENDOU, ENHO, ENTHD1, ENTPD3, ENTPD4, ENTREP2, EPB41L4A, EPCIP,
EPHA1, EPHA4, EPHB4, EPN2, EPOR, ERAP1, ERC1, ERCC6L2, EREG, ERMP1, ERO1B, ESAM, ESR2, ESRP1, ESRRB, ESX1, ETV1, ETV5, EVC, EXD2, EXD3, EXTL3, F10, F11R, F13B,
FAAH2, FABP1, FABP4, FABP6, FADS1, FADS2, FAM110C, FAM114A1, FAM120B, FAM124B, FAM131C, FAM135A, FAM149A, FAM151A, FAM167A-AS1, FAM187A, FAM216B, FAM219B, FAM227B, FAM236A, FAM3B, FAM47C, FAM99A, FBLIM1, FBLN2,
FBLN5, FBN2, FBP2, FBXL8, FCGRT, FCHSD1, FCRL4, FCRLA, FDFT1, FFAR1, FGD2, FGD3, FGD6, FGF10, FGF11, FGF16, FGF17, FGF23, FGF4, FGF8, FGFBP3, FGFRL1, FGL2, FHIP1B, FHL1,
FIBCD1, FICD, FIG4, FILIP1L, FIZ1, FKBP14, FKBP7, FKBP8, FLG2, FLT3, FLYWCH1, FMO6P, FN3K, FNDC1, FNDC3B, FNDC7, FNDC9, FOLR2, FOS, FOXA2, FOXA3, FOXD2, FOXD3, FOXI1, FOXO1,
FOXO3, FOXO4, FOXP1, FOXQ1, FPGT, FPGT-TNNI3K, FPR1, FREM1, FRK, FRMD1, FRMD4B, FSCB, FSCN2, FTCD, FUT9, FXYD4, FYB2, FZD1, FZD10, FZD8, G2E3, G6PD, GAB2, GAB3, GABARAPL1,
GABBR1, GABRA1, GABRP, GABRQ, GAGE1, GAGE12B, GAGE12D, GAGE12E, GAGE12H, GAGE2C, GAGE2D, GAGE2E, GAL3ST4, GALNT12, GALNT16, GALNT5, GALNTL5, GAPDHS, GARIN1A, GAS2L2, GASK1B, GATA1, GATA5, GBP2, GBX2,
GC, GCH1, GCK, GCNT2, GCNT3, GCNT4, GDF10, GDF15, GDF5, GDF9, GDPD1, GEM, GFAP, GFPT1, GGT5, GIMAP2, GIP, GIPC2, GJA8, GJB1, GJB2, GJB4, GJB5, GJB6, GLCCI1,
GLG1, GLI1, GLRA2, GLS, GLS2, GLTPD2, GNA14, GNG8, GNGT1, GNGT2, GNMT, GNS, GOLGA6A, GOLGA6C, GOLGA6L9, GOLGA8A, GOLGA8B, GOLGB1, GOT1L1, GP9, GPBAR1, GPD2, GPER1, GPIHBP1, GPR108,
GPR153, GPR15LG, GPR162, GPR17, GPR22, GPR34, GPR37, GPR37L1, GPR50, GPR82, GPR87, GPRC5C, GPRIN2, GPX2, GRB10, GRB7, GREB1, GRHL3, GRIA1, GRIK1-AS1, GRIK4, GRIN2D, GRIP2, GRM3, GRM5,
GSDMB, GSE1, GSG1L, GSN, GTSF1L, GUCA2B, GUCY1A2, GULP1, GXYLT1, GZMK, H1-10-AS1, H2AP, H3C3, H4C13, H4C9, H6PD, HACD4, HAPLN1, HAPLN2, HAVCR1, HBE1, HBP1, HCAR1, HCRTR1, HCST,
HDAC6, HDHD5-AS1, HEATR5B, HEATR9, HECTD1, HECTD2, HECTD4, HERPUD1, HES2, HEY1, HFM1, HGD, HGFAC, HHATL, HIC1, HID1, HIP1R, HIPK3, HLA-DMA, HLA-DRB5, HMBOX1, HMCN1, HMGA1, HMGB3, HMGCLL1,
HMGCR, HMGCS1, HMOX1, HOOK1, HORMAD2, HOXA11, HOXA2, HOXB1, HOXC6, HPDL, HRC, HRCT1, HRH2, HRH4, HS6ST3, HSD11B1, HSD17B3, HSD17B7, HSD17B7P2, HSD3B2, HSD3B7, HSH2D, HSP90B1, HSPA1A, HSPA1B,
HSPA1L, HSPA5, HSPB3, HSPG2, HTN3, HTR1A, HTR1D, HTR7, HTRA3, HTRA4, HYOU1, IAPP, IBTK, ICAM1, ID4, IDH1, IDUA, IFI16, IFITM1, IFNA21, IFT122, IFT81, IGDCC4, IGF1R, IGF2BP2,
IGFBP2, IGFBP4, IGHV1-69, IGIP, IGLC1, IGLC2, IGLC3, IGLC7, IGLON5, IGLV1-36, IGLV1-44, IGLV1-47, IGLV3-10, IGSF10, IGSF21, IKBKB, IL17A, IL17RD, IL18BP, IL1A, IL21R, IL22, IL25, IL27, IL31RA,
IL33, IL36RN, IL37, IL4, IL5, IL6, IL6ST, IL7, ILDR1, INAVA, ING4, INHBB, INHBE, INO80B, INPP5F, INPPL1, INSC, INSIG1, INSIG2, INSL5, INSM2, INSYN2A, IPMK, IRAK2, IRF2,
IRF6, IRX2, ISG20, ITGA1, ITGA10, ITGA2, ITGB2, ITGB4, ITGB5, ITGB6, ITGB8, ITIH1, ITPR1, ITPR2, ITPRIP, IVL, IYD, JAG2, JAK2, JAK3, JAKMIP1, JAKMIP2, JAKMIP3, JMY, JUND,
JUP, KAAG1, KALRN, KANK1, KAT6B, KCNA4, KCNC1, KCNE5, KCNH1, KCNH2, KCNH3, KCNH4, KCNH8, KCNJ9, KCNK4, KCNK5, KCNK7, KCNK9, KCNT2, KCTD12, KCTD17, KDF1, KDM4B, KDM4C, KDM5A,
KDM5B, KDM5D, KDM6B, KDM7A, KDR, KERA, KHDC3L, KHDRBS2, KIAA0319L, KIAA0825, KIAA1217, KIAA1328, KIF13B, KIF17, KIF27, KIFC2, KIRREL1, KIT, KL, KLC4, KLF13, KLF3, KLF4, KLF7, KLF8,
KLF9, KLHDC1, KLHDC7B, KLHL1, KLHL11, KLHL17, KLHL24, KLHL28, KLHL32, KLHL34, KLHL35, KLHL4, KLHL5, KLK11, KLK3, KLK7, KLRB1, KLRC1, KLRC2, KLRC3, KLRC4, KLRF1, KLRK1, KMT2A, KMT2C,
KMT2E, KRCC1, KRT19, KRT32, KRT38, KRT4, KRT5, KRT71, KRT72, KRTAP10-12, KRTAP10-2, KRTAP10-4, KRTAP10-6, KRTAP3-2, KRTAP3-3, KRTAP4-2, KRTAP4-4, KRTAP4-6, KRTAP9-8, L1CAM, LAIR2, LAMA5, LAMB1, LAPTM5, LATS1,
LBP, LCA5, LCK, LCN1, LCNL1, LCOR, LDLR, LDLRAD4, LEMD3, LENG9, LEPR, LFNG, LGALS9, LGALS9B, LGALS9C, LGR6, LHPP, LHX6, LHX9, LIF, LIFR, LILRA1, LILRA3, LILRA5, LILRB4,
LILRB5, LIM2, LIN28A, LIN7A, LINC00174, LINC00305, LINC00313, LINC00319, LINC00324, LINC00334, LINC00470, LINC00487, LINC00862, LINC01545, LINC01599, LINC01600, LINC03040, LINGO3, LIPA, LIPG, LLGL2, LMBRD1, LMBRD2, LMCD1, LMLN,
LMO3, LMOD1, LMOD3, LMTK1, LMTK2, LOC400736, LONRF1, LONRF2, LOX, LOXL1, LOXL4, LPAL2, LPCAT1, LPIN1, LPIN2, LPIN3, LRAT, LRATD2, LRCH2, LRG1, LRP1, LRP10, LRP1B, LRP5, LRP6,
LRRC17, LRRC19, LRRC32, LRRC36, LRRC4, LRRC41, LRRC70, LRRC75A, LRRC8A, LRRK2, LRRN1, LSAMP, LSMEM1, LSMEM2, LSP1, LSS, LTBP1, LTBP2, LTBP4, LTC4S, LTK, LTN1, LURAP1L, LY6G6E, LY6H,
LY6S-AS1, LYL1, LYPD3, LYPD4, LYST, LYZL1, LYZL2, LZTFL1, LZTS2, LZTS3, MACF1, MAFB, MAFF, MAGEB1, MAGED2, MAGED4, MAGED4B, MAGI1, MAL2, MAML2, MAMLD1, MAN1A1, MANBA, MANSC1, MAP1LC3A,
MAP1LC3B, MAP2, MAP2K5, MAP3K8, MAPK1, MAPK4, MARCHF1, MARCHF11, MARCHF8, MARCKSL1, MARF1, MARK4, MAST1, MAT1A, MATK, MBD5, MBNL2, MCHR2, MCMDC2, MCPH1, MDFI, MDGA2, MED24, MEF2A, MEGF11,
MEGF9, MEIS3, MEIS3P2, MEOX2, MEPE, MERTK, MFGE8, MFNG, MFSD6, MFSD6L, MGA, MGAT3, MGAT4A, MGP, MIA2, MIB2, MINDY2, MIR124-2, MIR143, MIR192, MIR194-2, MIR30C2, MIR34C, MIR646HG, MIR7-3HG,
MIR769, MIR9-1HG, MISP, MKNK2, MLC1, MLN, MLXIP, MLYCD, MMAB, MMD, MMEL1, MMP14, MMP17, MMP2, MMP20, MMRN1, MN1, MNMIP1, MOB3A, MOCOS, MOV10L1, MPDZ, MPIG6B, MPND, MPPED2,
MRGPRX3, MROH1, MROH8, MROH9, MS4A14, MS4A2, MS4A6E, MS4A8, MSLN, MSMO1, MSS51, MTA2, MTUS1, MUC1, MUC15, MUC3A, MUC4, MUC5AC, MUC5B, MUC6, MXD1, MXD4, MXI1, MXRA8, MYBPH,
MYC, MYCL, MYCT1, MYL11, MYO18A, MYO3B, MYO6, MYO7A, MYO9B, MYOD1, MYOT, MYPN, MYT1L, NAALAD2, NAB1, NAB2, NANOG, NAPSB, NBEA, NCAM2, NCF4, NCOA3, NDP, NDRG1, NDST3,
NECAB1, NECTIN2, NEFH, NEFM, NEIL1, NEURL2, NEURL3, NEUROD2, NEUROD4, NEUROG1, NFAT5, NFIL3, NFKBIA, NFKBIZ, NGFR, NHERF1, NHLRC3, NHSL3, NINL, NIPSNAP1, NKAIN1, NKAIN2, NKG7, NKTR, NKX3-2,
NLGN4Y, NLRC4, NLRP1, NLRP10, NLRP13, NLRP14, NLRP2, NLRP7, NNT, NOBOX, NOL4, NOS3, NOTCH3, NOVA1, NPAS1, NPAS2, NPC1, NPEPL1, NPHS2, NPR3, NPY, NPY1R, NPY4R, NR1D1, NR2F6,
NR3C2, NR4A1, NR4A2, NRIP2, NRK, NRP1, NRP2, NSG2, NT5C1A, NT5DC3, NTF3, NTN3, NTN4, NTRK2, NTSR1, NUCB1, NUMA1, NUMB, NUP210, NUP62CL, NUPR1, NUTM1, NUTM2A, NUTM2B, NUTM2D,
NXF3, NXNL2, OAS1, OAS2, OCLN, OGDH, OGDHL, OLFM4, OLFML2A, OLFML3, OLIG3, OOSP2, OPN1LW, OPN1MW, OPN1MW2, OPN1SW, OPTN, OR10D1P, OR11A1, OR1C1, OR1J2, OR1R1, OR2J1, OR2J3, OR2L2,
OR2W1, OR3A1, OR3A2, OR51B5, OR5E1P, OR6B1, OR7A17, OR8B2, OR8B3, OR8D2, OR8G7P, ORAI3, OSBP, OSMR, OTOGL, OTOR, OTUB2, OTUD1, OVGP1, OXGR1, P2RX1, P2RX4, P2RY2, P3H3, P4HA1,
P4HA3, PABPC1L, PADI4, PAGE2B, PAH, PAK3, PAK6-AS1, PAQR6, PAQR8, PARD6B, PARP10, PARP11, PARP15, PBXIP1, PC, PCBP3, PCDHB10, PCDHB15, PCDHGA1, PCDHGA10, PCDHGA2, PCDHGA8, PCDHGC3, PCDHGC4, PCDHGC5,
PCED1A, PCMTD1, PCSK4, PCSK9, PCYOX1, PCYT2, PDCD4, PDE2A, PDE4A, PDE4D, PDE5A, PDE6G, PDE6H, PDE8B, PDIA4, PDK4, PDLIM4, PDP1, PDZD2, PDZD4, PDZD8, PEBP4, PEG3, PELI2, PELP1,
PER1, PFKFB4, PGBDF, PGGHG, PGLYRP1, PGM5, PHF21A, PHF8, PHYHIP, PIGN, PIK3C2A, PIK3C2B, PIK3CA, PIM1, PIP5KL1, PITPNC1, PITPNM2, PIWIL4, PJA2, PKD1L1-AS1, PKD2L1, PKHD1L1, PLA2G10, PLA2G2E, PLA2G7,
PLAC8L1, PLAT, PLCD1, PLCD3, PLCE1, PLCG2, PLD3, PLD4, PLEKHA1, PLEKHA4, PLEKHA7, PLEKHA8P1, PLEKHB1, PLEKHF1, PLEKHG1, PLEKHG3, PLEKHG4, PLEKHH2, PLEKHH3, PLIN4, PLK3, PLLP, PLPP3, PLPPR4, PLPPR5,
PLSCR4, PLTP, PLXNA1, PLXNA3, PLXNA4, PLXNC1, PLXND1, PMEL, PML, PNLDC1, PNLIP, PNLIPRP2, PNLIPRP3, PNPLA3, PNPLA6, PNRC1, PODN, PODXL2, POFUT2, POFUT4, POLD4, POLK, POLM, POLN, POM121L1P,
POMC, PON3, POPDC1-AS1, POPDC2, POR, POU2F3, POU6F1, POU6F2, PPARA, PPARGC1A, PPBP, PPFIA2, PPFIA4, PPFIBP1, PPL, PPM1E, PPM1H, PPM1L, PPP1R10, PPP1R17, PPP1R1A, PPP1R36, PPP1R3B, PPP1R3C, PPP1R3D,
PPP1R9A, PPP2R5A, PPP3R2, PPP4R1L, PRAG1, PRAMEF1, PRAMEF10, PRAMEF14, PRAMEF16, PRAMEF17, PRAMEF2, PRDM11, PREX2, PRG3, PRH2, PRICKLE2, PRKCG, PRKG2, PRKN, PRORY, PROS1, PROX1, PROX2, PRPF40B, PRR15L,
PRR35, PRRG2, PRSS53, PRSS8, PSAP, PSORS1C1, PSPN, PTAFR, PTGDS, PTGES, PTGS2, PTH, PTH2, PTK2B, PTPN14, PTPN7, PTPRA, PTPRE, PTPRH, PTPRJ, PTPRM, PTPRN2, PTPRT, PTPRU, PUS10,
PXDC1, PXN, PXYLP1, PYGB, PYGM, PYROXD2, QPRT, R3HDML, RAB11FIP1, RAB26, RAB37, RAB3C, RAB3D, RAB40A, RAB4B, RAB5B, RAB6A, RADX, RALGAPA2, RALGDS, RALGPS2, RAPGEF2, RAPGEF3, RAPGEF4, RARG,
RARRES2, RASA1, RASA2, RASA3, RASA4B, RASD1, RASGEF1A, RASGEF1C, RASGRP1, RASIP1, RASL10A, RASSF5, RASSF6, RASSF8, RB1, RBCK1, RBL2, RBM43, RBM46, RBM47, RBMY1D, RBMY1F, RBMY1HP, RBP1, RCAN1,
RCSD1, RCVRN, RDH5, RECK, REDIC1, REEP3, REM1, REN, REPS2, RERG, RERGL, RESF1, REST, RFTN2, RFX2, RFX3, RGCC, RGL2, RGPD1, RGPD2, RGPD3, RGPD4, RGPD8, RGS13, RGS16,
RGS18, RGS22, RGS7BP, RGS8, RHBDF2, RHOB, RHOBTB1, RHOQ, RHOT1, RICTOR, RIIAD1, RIPOR3, RIPPLY2, RN7SK, RNASE2, RNASE4, RNASEL, RNF121, RNF144A, RNF157, RNF183, RNF186, RNF19B, RNF213, RNF214,
RNF38, RNF43, RNF44, RNU1-1, RNU4-8P, RNU6-50P, RNU6-82P, ROBO4, ROR2, RORA, RORB, RORC, RP1, RP1L1, RPE65, RPH3AL, RPS6KA2, RPS6KA6, RRAD, RRBP1, RSPH4A, RSPH9, RSPO1, RSPO2, RSPO3,
RSPO4, RTBDN, RTN2, RTP1, RUBCNL, RUFY2, RUNDC3B, RUNX2, RXFP3, RXRB, RYR2, S100A5, S100Z, SACK1B, SAG, SALL4, SAMD8, SASH1, SAT1, SATB1, SBF2, SC5D, SCAMP1, SCAND2P, SCARA5,
SCD, SCG3, SCGB1D1, SCGB2A2, SCGB3A1, SCIMP, SCIN, SCN1B, SCN3A, SCN3B, SCN4A, SCN9A, SCNN1D, SCP2D1, SCRG1, SDC3, SDCCAG8, SDF2L1, SDR16C5, SEC14L3, SEC14L4, SEC16B, SEC24C, SEC24D, SEC61A1,
SEL1L, SEL1L3, SELENBP1, SELPLG, SEMA3B, SEMA4B, SEMA4D, SEPTIN1, SEPTIN14P20, SEPTIN4, SERINC2, SERPINA1, SERPINA3, SERPINB1, SERPINB10, SERPINB5, SERPINB9, SERPIND1, SERPINF1, SERPING1, SESN2, SESN3, SETX, SFRP1, SFTPD,
SGCD, SH2B3, SH2D3A, SH2D3C, SH2D6, SH3BP1, SH3PXD2A, SH3PXD2B, SH3TC2, SHANK1, SHC3, SHC4, SHH, SHISA4, SHISAL1, SHOC1, SHOC2, SHROOM3, SHROOM4, SIGIRR, SIGLEC16, SIGLEC5, SIGLEC8, SIN3B, SIRT5,
SIRT7, SIX6, SKAP2, SLA2, SLC10A7, SLC12A3, SLC12A7, SLC13A4, SLC16A4, SLC16A6, SLC17A1, SLC17A2, SLC17A3, SLC17A5, SLC17A7, SLC1A1, SLC1A4, SLC22A15, SLC22A16, SLC22A2, SLC25A1, SLC25A18, SLC25A23, SLC25A30, SLC25A31,
SLC25A41, SLC26A3, SLC26A7, SLC27A1, SLC27A6, SLC29A3, SLC2A10, SLC2A11, SLC2A12, SLC2A13, SLC2A14, SLC2A3, SLC2A4, SLC30A2, SLC33A1, SLC34A2, SLC35E2A, SLC37A1, SLC37A2, SLC38A2, SLC38A4, SLC39A12, SLC39A2, SLC44A5, SLC45A1,
SLC46A2, SLC46A3, SLC4A8, SLC52A1, SLC5A1, SLC5A10, SLC5A3, SLC5A4, SLC67A1, SLC6A10P, SLC6A12, SLC6A16, SLC6A4, SLC6A6, SLC6A9, SLC7A13, SLC7A9, SLC9A7, SLCO1B1, SLCO4A1, SLCO4C1, SLFN5, SLIRP-OT1, SLITRK1, SLPI,
SLX4IP, SMAD3, SMG1, SMG7, SMIM14, SMOC2, SMPDL3A, SMTNL1, SMTNL2, SMYD1, SNAI1, SNAP91, SNCB, SNCG, SNED1, SNORD114-10, SNORD116-21, SNTB1, SNTN, SNX29, SNX32, SNX9, SOAT2, SOBP, SORBS2,
SORCS3, SOS2, SOST, SOSTDC1, SOX1, SOX13, SOX18, SOX4, SOX5, SOX9, SP1, SP4, SPACA3, SPAG9, SPATA18, SPATA20, SPATA3, SPATA31H1, SPATA6, SPATA6L, SPATA9, SPDEF, SPDYA, SPEM2, SPIC,
SPINK5, SPINK7, SPIRE1, SPMAP1, SPMIP2, SPMIP4, SPMIP6, SPNS2, SPO11, SPP1, SPPL2C, SPRED1, SPRR2G, SPRR3, SPRY4, SPSB1, SPTB, SPTBN2, SPTBN5, SQLE, SQSTM1, SREBF1, SREBF2, SRGAP1, SRGAP2C,
SRL, SRPK3, SRRM2-AS1, SRRM3, SRSF12, SSPN, ST14, ST3GAL5, ST6GAL1, ST6GALNAC1, ST8SIA4, STARD5, STARD6, STAT2, STAT6, STOX1, STX19, STX1A, SULT1C2, SULT2A1, SUSD3, SVIL, SWT1, SYCP2L, SYN1,
SYNE3, TAMALIN, TCIM, TENT5C, TEX55, TEX56P, TLNRD1, TMEM94, TOGARAM2, TSPOAP1, VEGFD, VPS26C, WASHC4, WHRN
